# H3K27me3 osteoblast hg19

Organism: Homo sapiens
Source: Enrichr library ENCODE Histone Modifications 2015
Set type: genes marked by a histone modification in a cell type, from ChIP-seq
Resource: http://genome.ucsc.edu/ENCODE/downloads.html

Genes (1998):
A1BG-AS1, A1CF, A2ML1, A4GALT, AADAC, ABCB4, ABCC11, ABCD2, ABCG1, ABCG2, ABHD12B, ABO, ABTB2, ACADL, ACAN, ACAP1, ACER2, ACHE, ACOT12, ACP5, ACSS3, ACTN2, ACTN3, ACTR3C, ADAM11,
ADAM28, ADAM33, ADAM8, ADAMTS16, ADAMTS17, ADAMTS19, ADAMTS20, ADAMTSL3, ADAMTSL5, ADAP2, ADCY2, ADCY8, ADCYAP1R1, ADGRB1, ADGRB3, ADGRD1, ADGRF4, ADGRG2, ADGRG6, ADGRL1, ADIPOQ, ADM2, ADRA1A, ADRA1B, ADRB2,
AGT, AGTPBP1, AHNAK2, AHSP, AIFM3, AIRE, AK4, AK7, AK9, AKR1B15, AKR1C4, AKR7L, ALDH1A1, ALDH1A3, ALDH2, ALDH5A1, ALKAL1, ALKAL2, ALOX5, ALPI, ALPL, AMBN, AMELX, AMPD1, AMPD3,
AMPH, AMZ1, ANKDD1A, ANKLE1, ANKRD18B, ANKRD33B, ANKRD36BP2, ANKRD45, ANKRD55, ANO3, ANO4, ANO5, ANO9, ANOS1, AP1G2, AP1M2, APBA1, APLP1, APOB, APOE, APOL4, AQP3, AQP8, AR, ARB2BP,
ARG2, ARHGAP20, ARHGAP36, ARHGAP8, ARHGDIG, ARHGEF19, ARHGEF38, ARL14, ARL5C, ARMC7, ARMCX4, ARMH4, ARRB1, ART1, ARVCF, ASB15, ASCL1, ASCL2, ASCL4, ASGR1, ASIC1, ASIC3, ASIC4, ASPDH, ASTN2,
ASXL3, ATAD3C, ATCAY, ATG14, ATMIN, ATP13A4, ATP2A3, ATP2C1, AUTS2, AZGP1P1, B3GAT1, B3GAT2, B3GNT3, B3GNT4, B3GNT7, B4GALNT2, BAALC, BAALC-AS2, BAIAP2L1, BAIAP2L2, BAIAP3, BARX1, BATF, BCL11B, BCL2L10,
BCL2L14, BCL6B, BCO2, BEGAIN, BEST2, BHLHE22, BHLHE41, BHMT, BID, BIK, BIN2, BLMH, BLVRB, BMP5, BMP8A, BMP8B, BMPR1B, BPESC1, BPIFB4, BPIFB6, BRINP1, BRPF3, BSX, C10orf88, C11orf87,
C11orf96, C12orf42, C12orf76, C15orf32, C16orf82, C17orf107, C19orf38, C1orf116, C1orf87, C1QTNF12, C1QTNF2, C20orf202, C22orf31, C2CD4C, C2orf66, C2orf80, C4orf17, C4orf36, C5AR1, C5orf47, C6orf141, C6orf58, C7, C8orf34, C9orf72,
CA10, CA11, CA3, CA5A, CA7, CA8, CACFD1, CACNA1B, CACNA2D3, CADM4, CADPS, CALHM6, CALML6, CAMK1D, CAMK1G, CAMK2N2, CAMK4, CAMSAP3, CARD14, CASC15, CASKIN1, CBFA2T3, CBS, CBX2, CCDC124,
CCDC178, CCDC181, CCDC190, CCDC27, CCDC30, CCDC32, CCDC39, CCDC70, CCDC73, CCDC78, CCDC8, CCDC85A, CCK, CCKAR, CCKBR, CCL11, CCL14, CCL7, CCND3, CCNP, CCR4, CCR7, CD177, CD19, CD200R1L,
CD24, CD2AP, CD300A, CD34, CD4, CD5L, CD70, CD79A, CD8B, CD9, CDC27, CDC73, CDCP1, CDH15, CDHR1, CDHR2, CDHR3, CDKL2, CDO1, CDS1, CEACAM1, CEACAM16, CEACAM20, CEACAM22P, CEACAM4,
CECR7, CELA3B, CELF6, CELP, CELSR1, CELSR2, CELSR3, CEND1, CEP152, CEP170B, CERCAM, CERS1, CERS4, CES1P1, CFAP276, CFAP46, CFAP70, CFAP74, CFAP90, CFAP96, CFAP97D1, CFD, CFTR, CGA, CGN,
CHAD, CHADL, CHDH, CHIC1, CHL1, CHMP7, CHP2, CHRNA4, CHRNB2, CHST13, CHST2, CHST4, CHST5, CHST6, CIBAR2, CILP2, CIMAP1D, CIMIP2A, CKB, CKM, CLCNKB, CLDN25, CLDN3, CLDN5, CLDN6,
CLDN7, CLEC12B, CLEC1A, CLEC4E, CLEC4G, CLEC7A, CLECL1, CLIC5, CLK3, CLPSL1, CLSTN2, CLSTN3, CLVS2, CMPK2, CMTM4, CMTM8, CNBD2, CNFN, CNIH2, CNIH3, CNKSR2, CNMD, CNN1, CNNM2, CNR1,
CNTN1, CNTN5, CNTNAP2, COBL, COL20A1, COL21A1, COL25A1, COL26A1, COL5A3, COL6A5, COL9A2, COL9A3, COMP, COX4I2, COX6A2, COX6B2, COXFA4L3, CPAMD8, CPB1, CPLX2, CPLX3, CPNE5, CPNE6, CPXM2, CR1L,
CR2, CRB3, CRCT1, CRIP1, CRIP3, CRISPLD1, CRSP8P, CRX, CRYBB2P1, CRYGN, CSMD1, CSMD2, CST11, CST5, CTNNA3, CTNND2, CTPS2, CTTNBP2, CTXN3, CWH43, CX3CL1, CXADR, CXCL16, CXCL17, CXCL5,
CXCL9, CXCR3, CXCR4, CXXC4, CYFIP2, CYGB, CYP17A1, CYP2A13, CYP2A6, CYP2F1, CYP2G1P, CYP2S1, CYP2W1, CYP3A5, CYP4F22, CYP4X1, CYP7A1, CYP7B1, CYRIA, CYS1, CYSLTR1, CYYR1, DAB1, DACH2, DACT2,
DANCR, DBNDD1, DBX1, DBX2, DCC, DCLK1, DDIT4L, DEFB104A, DEFB104B, DEFB129, DEGS2, DENND1C, DEPDC1, DES, DEUP1, DGCR5, DGCR6, DGKZ, DHDH, DIPK1B, DIRAS1, DIRAS2, DISP2, DKK3, DKK4,
DLGAP1, DLGAP4, DLK2, DLL4, DLX3, DLX4, DLX5, DLX6-AS1, DMP1, DMRT1, DMRTA2, DNAH10, DNAH11, DNAH12, DNAH7, DNAI2, DNAJC5G, DNASE1L2, DNER, DNMT3L, DNPH1, DOC2A, DOC2B, DOC2GP, DOCK8,
DOCK8-AS1, DOK6, DOK7, DPEP2, DPEP3, DPF3, DPPA5, DPT, DPY19L2P4, DPYSL3, DPYSL4, DRD4, DSC2, DSC3, DSPP, DTNA, DUOX2, DUOXA2, DUSP15, DUSP26, DUSP3, DUSP8, DYDC1, DYDC2, DYRK4,
E2F2, EAF2, EBF2, ECE1, EFCAB12, EFCC1, EFHB, EFNA1, EFNA2, EFNB3, EGFL7, EGLN1, EGLN3, ELAPOR1, ELAPOR2, ELAVL3, ELMO1, ELN, ELOVL7, ELSPBP1, EMBP1, EMILIN3, ENDOV, ENOX2, ENPP6,
ENTPD8, ENTREP1, ENTREP2, EPB41L4A, EPB41L4A-DT, EPCAM, EPHA3, EPHA6, EPHA7, EPHX3, EPN3, EPO, EPOR, EPPIN, EPPIN-WFDC6, EPS8L1, EQTN, ERC2, ERICH3, ERICH5, ERO1B, ERVMER34-1, ESRRG, ESYT3, ETFBKMT,
EVI5, EXOC3L2, EYA1, F11R, F12, F13B, F2RL1, FABP2, FABP7, FADS2, FAM107A, FAM110B, FAM110C, FAM117A, FAM120A2P, FAM131C, FAM133A, FAM138D, FAM153CP, FAM162B, FAM163B, FAM169A, FAM174B, FAM20A, FAM228A,
FAM24A, FAM3B, FAM78A, FAM78B, FANK1, FAXC, FBLL1, FBLN1, FBLN5, FBN2, FBN3, FBP2, FBXL7, FBXO40, FCGR1BP, FCN1, FCN3, FCRL1, FETUB, FGA, FGD3, FGF10, FGF11, FGF17, FGF20,
FGF8, FGFR2, FGFR3, FGL2, FGR, FIG4, FLJ22184, FLJ40194, FLT4, FMN2, FMNL1, FMO5, FNDC5, FOLR2, FOXA1, FOXD4, FOXE3, FOXG1, FOXI2, FOXI3, FOXL2, FOXL2NB, FOXP2, FOXP3, FOXQ1,
FPR3, FRAS1, FREM1, FREM2, FREM3, FRK, FRMD3, FRMD5, FSCN2, FSTL4, FUCA1, FUT2, FUT3, FUT5, FXYD7, FZD10, FZD10-AS1, G6PC1, GAB3, GABRA2, GABRA5, GABRB2, GABRB3, GABRR1, GAD2,
GAL3ST3, GAL3ST4, GALNT13, GALP, GALR1, GAPT, GAREM1, GAREM2, GARIN1B, GAS2, GAS2L2, GAS7, GASK1A, GAST, GATA1, GBGT1, GBX2, GCA, GCH1, GCM2, GDAP1L1, GDF1, GDPD1, GFRA2, GGA2,
GIMAP8, GIPC2, GIPC3, GIPR, GJB4, GJB5, GJD4, GLB1L2, GLB1L3, GLP1R, GLS2, GMFG, GMNC, GNAL, GNAT3, GNG13, GNG7, GNG8, GNLY, GOLM1, GOT1L1, GP9, GPAT3, GPD1, GPM6B,
GPR143, GPR149, GPR158, GPR162, GPR34, GPR37L1, GPR45, GPR50, GPR63, GPR83, GPR88, GPRC5B, GPRC5C, GPX5, GRB7, GRID2, GRIK1, GRIK1-AS1, GRIK3, GRIN1, GRIN2A, GRIN2B, GRIN2D, GRIN3A, GRIN3B,
GRM6, GRM8, GRTP1, GSC2, GSTA1, GSTA2, GSTM3, GSTP1, GTF2A1L, GUCA2B, GUCY1A2, GYG2, H1-7, H2BC10, H3C8, HADH, HAGHL, HAO1, HAP1, HAPLN3, HBA1, HBA2, HCAR2, HCAR3, HCK,
HCN1, HCN2, HCRTR1, HCRTR2, HDGFL3, HEPHL1, HES3, HES4, HES6, HID1, HJV, HLF, HOPX, HPGD, HRC, HRG, HRH2, HRH3, HS3ST1, HS3ST2, HS3ST4, HS3ST6, HS6ST3, HSD11B1L, HSD17B13,
HSD17B2, HSD3B2, HSF4, HSPA12B, HSPA4L, HTR1B, HTR1E, HTR3C, HTR4, HTR5A, HTRA3, HUNK, IAPP, ID4, IFITM5, IFNA16, IFNG, IFNGR1, IGDCC3, IGDCC4, IGLON5, IKZF1, IKZF3, IL13RA2, IL17B,
IL17C, IL17D, IL17RB, IL2, IL22, IL23R, IL27, IL27RA, IL2RA, IL2RB, IL31, IL5, INSR, IP6K2, IQCB1, IQGAP2, IQGAP3, IQUB, IRGC, IRX1, IRX6, ISL1, ISM2, ITGA4, ITGAL,
ITGAM, ITGB4, ITIH2, ITIH3, ITIH5, IVL, IZUMO1R, JAM2, JHY, JPH3, JPH4, JUP, KATNAL2, KBTBD11, KCNA7, KCNB2, KCNC3, KCND2, KCNE2, KCNG3, KCNH4, KCNH8, KCNIP2, KCNIP4-IT1, KCNJ2,
KCNJ2-AS1, KCNJ8, KCNMB2, KCNMB3, KCNMB4, KCNN1, KCNN2, KCNQ1, KCNS2, KCTD14, KCTD19, KCTD8, KHDRBS3, KIAA0319, KIAA1217, KIAA1549, KIF17, KIF19, KIF25, KIF4B, KIF5A, KLB, KLC3, KLHDC7B, KLHL23,
KLHL32, KLHL35, KLHL40, KLK12, KLK14, KLK2, KLRG1, KREMEN2, KRT18P55, KRT19, KRT38, KRT78, KRTAP10-11, KRTAP5-1, KRTAP5-10, KRTAP5-11, KRTAP5-2, KRTAP5-3, KRTAP5-4, KRTAP9-3, KSR1, KSR2, L1TD1, L3MBTL1, L3MBTL2,
L3MBTL4, LALBA, LAMA1, LAMA5, LAMC3, LAMP3, LANCL3, LARGE1, LAX1, LCE5A, LCN2, LDLRAD4, LEF1, LGALS12, LGALS2, LGI1, LGMN, LHCGR, LHFPL3, LHX9, LILRA4, LILRB2, LIMS2, LINC00163, LINC00254,
LINC00261, LINC00273, LINC00309, LINC00310, LINC00473, LINC01549, LINC01553, LINC02716, LINC02817, LIPC, LIPN, LITAF, LKAAEAR1, LLGL2, LMNTD1, LMO3, LMOD3, LMTK1, LOC100128264, LOC100128292, LOC100128531, LOC100128811, LOC100129269, LOC100129427, LOC100129534,
LOC100129620, LOC100130238, LOC100130417, LOC100130581, LOC100130673, LOC100130987, LOC100132781, LOC100133308, LOC100133991, LOC100190938, LOC100192426, LOC100240734, LOC100271832, LOC100286979, LOC100289656, LOC100294362, LOC100329135, LOC100499405, LOC100505478, LOC100505583, LOC100505918, LOC100506068, LOC100506305, LOC100506779, LOC100507173,
LOC100507194, LOC100507421, LOC100507588, LOC100507629, LOC100628307, LOC100652759, LOC139201, LOC143666, LOC149134, LOC150185, LOC151171, LOC151174, LOC151658, LOC153469, LOC153910, LOC158435, LOC170425, LOC200726, LOC253962, LOC255167, LOC255411, LOC255480, LOC255654, LOC283143, LOC283392,
LOC283888, LOC284801, LOC284837, LOC285205, LOC285768, LOC286002, LOC286186, LOC286189, LOC286359, LOC338579, LOC338651, LOC339593, LOC339666, LOC339788, LOC341056, LOC388387, LOC389332, LOC389493, LOC389634, LOC389705, LOC390858, LOC392232, LOC400620, LOC400794, LOC400927,
LOC402160, LOC407835, LOC439949, LOC440335, LOC440925, LOC441177, LOC442421, LOC643201, LOC643387, LOC643802, LOC644248, LOC645166, LOC645206, LOC646278, LOC646498, LOC646862, LOC648809, LOC653486, LOC727677, LOC728012, LOC728643, LOC729177, LOC729966, LOC90246, LONRF1,
LONRF3, LOXHD1, LPAR2, LPAR5, LRAT, LRATD2, LRFN5, LRG1, LRGUK, LRP1B, LRP2, LRP3, LRRC25, LRRC30, LRRC36, LRRC37A5P, LRRC43, LRRC4C, LRRC8B, LRRN1, LSAMP, LSR, LY6G6C, LYN, LYPD6,
LYZ, LZTS3, MAB21L1, MACROD2, MACROH2A2, MADCAM1, MAGEL2, MAK, MALL, MAMDC2, MANBA, MANEAL, MANSC1, MAOB, MAP2K4, MAP3K15, MAP3K21, MAPK15, MAPK4, MAPK8IP2, MARCHF1, MARCHF11, MARCKSL1, MAST1, MAST3,
MATK, MBIP, MBOAT4, MBP, MCEMP1, MCHR1, MCHR2, MDGA2, MECOM, MEIOB, MEIOC, MEOX2, MESP1, METRNL, MEX3A, MEX3D, MGA, MGAT3, MGAT5B, MGC2889, MIA, MIA-RAB4B, MICAL3, MICOS13, MINAR1,
MIOX, MIP, MIR1244-2, MIR1244-3, MIR1257, MIR1324, MIR1471, MIR147A, MIR147B, MIR148A, MIR188, MIR190B, MIR203A, MIR203B, MIR210, MIR210HG, MIR2392, MIR3150A, MIR3150B, MIR3156-1, MIR3648-1, MIR3665, MIR3680-1, MIR3687, MIR3928,
MIR3936, MIR3945, MIR3978, MIR4252, MIR4273, MIR4274, MIR4290, MIR4301, MIR4422, MIR4443, MIR4464, MIR4518, MIR4634, MIR4661, MIR4671, MIR4693, MIR4752, MIR4764, MIR4783, MIR504, MIR532, MIR548D2, MIR559, MIR596, MIR609,
MIR663A, MIXL1, MLANA, MLLT10P1, MLXIPL, MMD2, MMP11, MMP17, MMP21, MMP23B, MMP24, MMP28, MOB3B, MOGAT3, MORC2-AS1, MOV10L1, MPPED2, MPZ, MRGPRX1, MSC, MSLNL, MSMB, MST1L, MSX2, MT3,
MT4, MTIF3, MUC12, MUC15, MUC20, MXRA5, MYCL, MYCN, MYCNOS, MYH14, MYLIP, MYLK3, MYO10, MYO15B, MYO1F, MYO1H, MYO5B, MYO5C, MYO6, MYO7A, MYOCD, MYOM2, MYOZ1, MYOZ3, MYRF,
MYT1, NAALADL1, NACA4P, NACAD, NAGS, NANOG, NAP1L3, NAV2-AS4, NBEA, NBPF1, NCAM2, NEBL, NECAB2, NEDD9, NEFL, NEFM, NEIL1, NELL1, NETO1, NETO2, NHERF4, NIBAN1, NID1, NIM1K, NINJ2,
NIPAL4, NKAIN2, NKAIN3, NKAIN4, NKAPL, NKPD1, NLRC4, NLRP6, NMNAT2, NMRK2, NMS, NMUR1, NOBOX, NOL4, NOS1, NOTUM, NOX1, NOXO1, NPAS1, NPAS3, NPBWR1, NPFFR2, NPHS1, NPPB, NPPC,
NPW, NPY2R, NPY5R, NR0B1, NR1D2, NR1H4, NR2E3, NR3C2, NR4A1, NRARP, NRG1, NRG3, NRIP2, NRROS, NT5DC1, NTF4, NTM, NTN3, NTN4, NTN5, NUDT14, NUP210, NXNL1, NXPH2, OAS1,
OBSCN, OCLN, OCM2, ODF4, OLFM2, OLFML2A, OLR1, OPRK1, OR10G3, OR10V1, OR11H4, OR1F1, OR1F2P, OR1N2, OR2A5, OR2B2, OR2C1, OR2K2, OR4D2, OR51D1, OR51M1, OR5E1P, OR6S1, OR7A10, OR7A17,
OR7A5, OR7E37P, OR8A1, OTOP1, OVGP1, OXGR1, P2RY1, P2RY13, P2RY2, PABPN1L, PACSIN1, PADI1, PADI6, PAK5, PALD1, PALM, PALM3, PANX2, PAPLN, PAPOLB, PARD6B, PARM1, PATL2, PAX6, PBDC1,
PC, PCAT1, PCAT4, PCDH10, PCDH17, PCDH20, PCDH7, PCDH8, PCDHAC1, PCDHAC2, PCDHB12, PCDHB8, PCDHGA6, PCDHGB1, PCLO, PCSK2, PCSK6, PDE3A, PDE9A, PDK1, PDK3, PDK4, PDLIM3, PDPN, PDZRN4,
PENK, PEPD, PEX5L, PF4V1, PFKFB3, PFN3, PGA3, PGAM2, PGBDF, PGCKA1, PGF, PGGHG, PHACTR3, PHYHIP, PHYHIPL, PIANP, PIEZO2, PIK3AP1, PIK3C2G, PIK3R5, PIP5K1B, PITPNA, PKD1L2, PKD1L3, PKD2L1,
PKDCC, PKP2, PLA2G3, PLAAT1, PLBD1, PLCB1, PLCE1, PLD5, PLEKHA7, PLEKHB1, PLEKHF2, PLEKHG6, PLEKHG7, PLIN4, PLIN5, PLK5, PLLP, PLPP2, PLPPR1, PLPPR4, PLPPR5, PLSCR5, PLXDC1, PM20D1, PM20D2,
PMP22, PNMT, PODN, PODXL2, POMC, PON3, POU3F2, POU3F4, PPAN, PPAN-P2RY11, PPARG, PPDPF, PPFIA2, PPM1J, PPM1N, PPP1R13B, PPP1R14A, PPP1R14D, PPP1R17, PPP1R36, PPP1R3B, PPP1R42, PRDM13, PRDM14, PRDM16-DT,
PRDM7, PREX2, PRG2, PRIMA1, PRKCB, PRKCG, PRKCQ, PRM2, PRND, PROB1, PROC, PROP1, PROSER2, PROX2, PRPF39, PRPH, PRPS1, PRR18, PRR35, PRSS3, PRSS35, PRSS46P, PRSS57, PRSS8, PRTN3,
PRX, PSMD11, PSMG4, PSTPIP1, PTCHD1, PTCHD3, PTCHD4, PTER, PTGER3, PTGFRN, PTH, PTH2R, PTN, PTPRB, PTPRD, PTPRN2, PTPRR, PTPRT, PTPRU, PTPRZ1, PVALEF, PYDC1, R3HDML, RAB11FIP4, RAB39A,
RAB3C, RAB6B, RAB6D, RADIL, RALB, RALYL, RAMP2, RAPGEF5, RARRES2, RASEF, RASGEF1A, RASGEF1C, RASGRF2, RASGRP4, RASL10A, RAX2, RBM24, RBP5, RBP7, RBPMS2, RDH13, RDH8, REEP5, REEP6, REM1,
REPS2, REST, RETN, RETREG1, RFPL2, RFX6, RGCC, RGL3, RGS11, RGS14, RGS6, RGS7, RHBDL1, RHBDL3, RHOH, RIMS2, RIMS4, RIPK3, RIPOR2, RIPPLY3, RLN1, RLN2, RLN3, RNASE3, RNASE6,
RNF125, RNF126P1, RNF180, RNF185, RNF212, RNF222, RNF223, ROBO2, ROCK1P1, ROR1, ROS1, RPL23AP82, RPL31P11, RPS6KA2, RRAGD, RSPH4A, RSPO4, RTKN, RTN1, RTN4RL1, RTN4RL2, RTP1, RUBCNL, RUNDC3A, RUNDC3B,
RUNX1T1, RXFP1, RXRG, RYR2, S100A9, S1PR1, S1PR5, SACK1B, SALL1, SALL2, SARM1, SATB2, SBK1, SBSPON, SCAND3, SCEL, SCGB1C1, SCGB3A1, SCGB3A2, SCN3B, SCN5A, SCN8A, SCNN1B, SCRT1, SCUBE2,
SDHAP3, SDK2, SDR16C5, SDR42E1, SDR9C7, SEC14L4, SELE, SEMA4A, SEMA6D, SEMG1, SEPTIN12, SEPTIN3, SEPTIN4, SEPTIN5, SERPINA6, SERPINB10, SERPINB11, SERPINC1, SEZ6L, SEZ6L2, SFMBT2, SFRP5, SFTPA1, SFTPD, SFXN1,
SGCZ, SGK1, SGPP2, SH2B2, SH2D3A, SH2D7, SHANK3, SHC2, SHC3, SHD, SHISA2, SHISA3, SHISA6, SHISA8, SHISA9, SHISAL2A, SHQ1, SHTN1, SIGIRR, SIGLEC14, SIGLEC17P, SIGLEC5, SINHCAF, SIRPG, SKAP2,
SLAIN1, SLC10A6, SLC11A1, SLC12A5, SLC12A8, SLC15A2, SLC16A12, SLC16A14, SLC17A1, SLC19A3, SLC22A15, SLC22A3, SLC23A2, SLC24A1, SLC24A3, SLC25A18, SLC26A4, SLC26A9, SLC29A2, SLC29A4, SLC2A14, SLC30A10, SLC34A1, SLC34A3, SLC35F1,
SLC35F3, SLC36A3, SLC37A2, SLC38A1, SLC38A3, SLC45A3, SLC46A2, SLC47A1, SLC4A10, SLC4A11, SLC4A5, SLC52A1, SLC52A3, SLC5A1, SLC5A11, SLC5A5, SLC5A7, SLC5A8, SLC6A3, SLC7A8, SLC7A9, SLC8A3, SLCO2B1, SLCO4A1, SLCO5A1,
SLFN11, SLFN14, SLITRK1, SLITRK5, SMCO3, SMIM10L2B, SMIM43, SMPDL3B, SMTNL2, SNAP91, SNCA, SNORD113-2, SNORD113-6, SNORD113-7, SNORD96B, SNRK, SNTG1, SNX10, SNX16, SNX22, SNX31, SNX32, SORBS2, SORCS1, SORCS3,
SOWAHA, SOWAHD, SOX11, SOX2, SOX3, SOX4, SP5, SP7, SP8, SPANXN5, SPATA20, SPEG, SPIB, SPINK2, SPINK8, SPINT1, SPINT4, SPMIP4, SPMIP9, SPOCK3, SPTBN4, SPTSSB, SPZ1, SRD5A2, SRL,
SRMS, SRSF12, SSPOP, SSTR1, SSTR2, ST13, ST6GAL2, ST8SIA4, ST8SIA6, STAC, STAC2, STEAP4, STK3, STK33, STMN3, STOX2, STRC, STRIP2, STX11, STXBP2, STXBP5L, STXBP6, SULT1A1, SULT1C2, SULT2A1,
SULT2B1, SUPT20H, SV2B, SV2C, SYBU, SYCE3, SYCP2L, SYK, SYNE1, SYNE2, SYNGR1, SYNGR3, SYNPR, SYT10, SYT4, SYT9, TAC1, TACR2, TAF3, TAF4B, TAFA5, TAMALIN, TARP, TAS2R1, TAS2R38,
TAS2R40, TAT, TBATA, TBC1D3, TBC1D3F, TBPL2, TBX20, TBX5, TBXT, TCEAL3, TCEAL7, TCERG1L, TDO2, TEC, TECTB, TEF, TEKT2, TEKT5, TESC, TESK2, TESPA1, TET1, TEX101, TEX2, TFAP2E,
TFEB, TFF1, TFF3, TFIP11, THRA, THSD7A, TIAM1, TINCR, TLCD3B, TLCD4-RWDD3, TLE2, TLE6, TLL1, TLR10, TLR7, TM4SF5, TMC3, TMC5, TMC8, TMCO5B, TMEM102, TMEM105, TMEM114, TMEM121B, TMEM125,
TMEM130, TMEM145, TMEM14A, TMEM151A, TMEM158, TMEM170B, TMEM181, TMEM191A, TMEM196, TMEM207, TMEM215, TMEM221, TMEM229A, TMEM233, TMEM235, TMEM277P, TMEM35A, TMEM38A, TMEM52, TMEM52B, TMEM74, TMIE, TMPRSS12, TMPRSS3, TMPRSS9,
TMTC4, TNFRSF10C, TNFRSF11B, TNFRSF13C, TNFRSF18, TNFRSF8, TNFRSF9, TNFSF14, TNFSF9, TNK1, TNNT1, TOM1L1, TOP1P1, TOX3, TP53INP2, TPD52, TPD52L1, TPD52L3, TPH1, TPPP, TPTEP1, TRABD2A, TRAF3IP3, TRARG1, TRH,
TRHDE, TRIM43, TRIM47, TRIM63, TRIM7, TRIM72, TRMT10C, TRMT9B, TRNP1, TRPA1, TRPC6, TRPM2, TRPM6, TSLP, TSNARE1, TSPAN3, TTBK1, TTC24, TTC39A, TTC9B, TTLL10, TTLL11, TTLL13, TTLL7, TTLL9,
TTPA, TUBA8, TUBB4A, TXK, UBC, UBE2D1, UBQLN2, UCMA, UGT3A1, UMODL1-AS1, UNC13A, UNC5D, UPK1B, UPK3A, UQCRBP1, USP43, USP50, UTS2, VASH2, VAT1L, VGLL4, VIPR2, VMO1, VRTN, VSTM2A,
VWA1, VWA3A, VWA5B2, VWC2, VWCE, VWF, WASH2P, WDR64, WFDC10B, WFDC6, WFDC8, WNK3, XAGE5, XK, XKR4, XKR7, XKRX, YBX3P1, ZAN, ZBTB24, ZC3H11D, ZCCHC12, ZDHHC11, ZDHHC19, ZDHHC24,
ZFPM2, ZFYVE28, ZMAT1, ZMAT4, ZMYND15, ZNF124, ZNF19, ZNF223, ZNF295-AS1, ZNF41, ZNF467, ZNF473CR, ZNF517, ZNF595, ZNF718, ZNF746, ZNF800, ZNF804B, ZNF815P, ZNF853, ZNRF1, ZPBP, ZYG11A
